Organism: Mus musculus
Source: CellMarker 2.0
Tissue: Liver
Condition: Hepatocellular Carcinoma

Marker genes (1):
- Nestin: experiment (PMID 30650356)

Cell type: Stem cell, Liver, Hepatocellular Carcinoma
Cell Ontology: CL:0000034
Papers: p53 Loss in Breast Cancer Leads to Myc Activation, Increased Cell Plasticity, and Expression of a Mitotic Signature with Prognostic Value. Cell reports 2019 (PMID 30650356)
